Organism: Homo sapiens
Source: Alliance of Genome Resources disease annotations
Evidence codes: IAGP association of genotype and phenotype

Associated genes (1):
- GALM (galactose mutarotase): implicated, IAGP

Disease: galactosemia 4
A galactosemia characterized by persistent congenital galactosemia due to deficiency of the enzyme galactose mutarotase that has material basis in homozygous or compound heterozygous mutation in the GALM gene on chromosome 2p22.
Identifier: DOID:0060969
Synonyms: GALAC4; galactosemia IV; galactosemia type 4; galactose mutarotase deficiency; GALM deficiency; GALM-RELATED CONDITION
Parent terms: is a galactosemia
